Abnormal incisura morphology
Homo sapiens, Human Phenotype Ontology gene annotations

An abnormal shape of the incisura, defined as the narrowed downward continuation of the conchal space bounded anteriorly by the borders of the tragus, posteriorly by the antitragus, and along its lower lateral margins and inferior boundary by the connection between the first two. The upper boundary is a somewhat arbitrary line crossing from the apices of the antitragus and the tragus.

Identifier: HP:0031228
Parent terms: is a Abnormal helix morphology
Child terms with annotated genes: Increased incisura length (1)

Genes with this phenotype in their diseases (1):
- NIPBL (NIPBL cohesin loading factor): Cornelia de Lange syndrome 1 (OMIM:122470)

Further genes annotated to more specific terms (1):
- HOXA2 (homeobox A2)
